testicular disease
Mus musculus, Rat Genome Database disease ontology annotations

Pathological processes of the TESTIS.

Identifier: DOID:2519
Synonyms: disorder of testis; testicular diseases; testicular disorder; testis disorder
Parent terms: is a gonadal disease; is a male reproductive system disease
Child terms with annotated genes: IGSF1 deficiency syndrome (2); leprosy (35); cryptorchidism (181); atrophy of testis (2); spermatic cord torsion (3); orchitis (11); Testis Reperfusion Injury (12); Testicular Neoplasms (207); Testicular Injury (6); ZIEGLER-HUANG SYNDROME (1)
Further genes annotated only to more specific terms: 450
Evidence codes: IMP mutant phenotype; ISO sequence orthology

Genes annotated directly (5):
- Atp7b (ATPase, copper transporting, beta polypeptide): ISO from CTD PMID:38761876
- Ppp3ca (protein phosphatase 3, catalytic subunit, alpha isoform): ISO from CTD PMID:17785681 | treatment, IMP PMID:17785681
- Igsf1 (immunoglobulin superfamily, member 1): ISO from CTD PMID:23143598
- Tsc22d3 (TSC22 domain family, member 3): ISO from CTD PMID:22556341
- Fasl (Fas ligand): ISO from CTD PMID:19429229
